PMC6684084-pntd.0007589.s007.xlsx-Dark Green Module-SCYL3 SCYL3
Homo sapiens, Enrichr library Rummagene kinases

Study: PMC6684084
Set type: gene sets mined from supplementary tables of open-access papers
Resource: https://rummagene.com/

Genes (801):
AAK1, ABCB7, ABHD13, ABHD17B, ACAD8, ACADSB, ACAP2, ACBD5, ACIN1, ACTR8, ACYP1, ACYP2, ADAM32, ADAMTSL3, ADSS2, AGO4, AK1, AK9, ALDH3A2, ALDH5A1, ALK, AMFR, AMY1A, AMY1B, AMY1C,
AMY2A, AMY2B, ANG, ANGPT2, ANKRD13A, ANKRD42, ANKRD44, ANKRD6, ANKZF1, ANO5, ANXA9, APOBEC2, APPBP2, ARAP2, ARFGEF2, ARHGAP35, ARHGEF3, ARID1B, ARID4A, ARIH1, ARL15, ARL4D, ARMC7, ARMC9, ARSK,
ASAH1, ASB13, ASB3, ASB7, ASH1L, ASRGL1, ATE1, ATG12, ATG14, ATG16L2, ATG2B, ATMIN, ATOSA, ATP2B4, AUH, AVIL, AZI2, BBIP1, BBS12, BBS2, BCL2L11, BDH1, BMAL1, BNIP3L, BRAF,
BRAP, BSDC1, BTBD1, BTD, C1QB, C2CD3, C8orf44-SGK3, CACUL1, CALML4, CAPN7, CAPS2, CBFA2T2, CBR4, CCDC106, CCDC126, CCDC146, CCDC152, CCDC174, CCDC186, CCDC69, CCDC93, CCNDBP1, CCNL2, CCNT2, CCPG1,
CCZ1, CCZ1B, CD160, CDK12, CDK13, CDK5RAP1, CDK9, CDKL5, CELF1, CEP135, CERT1, CFL2, CHAD, CHD4, CHD6, CHIC2, CHKB, CHMP2B, CHUK, CIAO3, CIBAR1, CLCN6, CLEC2D, CLIP4, CLK3,
CLMN, CLPX, CNIH3, CNNM4, CNOT4, CNOT8, CNPPD1, CNR2, COG3, CP, CPD, CPEB4, CPLANE1, CPM, CREBZF, CRYZL1, CSF3R, CTSF, CTSS, CTTNBP2, CUL4B, CUL7, CYBB, DBP, DCAF4,
DCAF4L1, DCAF4L2, DCBLD1, DCBLD2, DDIT4L, DDX39B, DHX16, DHX8, DICER1, DNAAF9, DNAJB4, DNAJC27, DNAL1, DNASE2, DNHD1, DNM3, DPF2, DUSP16, DYNC2LI1, DYNLT3, DYRK1A, DYRK1B, E4F1, EFHC1, ELF2,
ELK4, EMSY, ENO4, EPHA1, EPHX1, EPS15L1, ERBIN, ERCC3, ERCC5, EVI2B, EZH1, FAM117B, FAM131B, FAM135A, FAM151B, FAM168B, FAM174B, FAM53C, FAM89B, FAM91A1, FBXL17, FBXO28, FBXO48, FBXO9, FEM1B,
FEM1C, FGFR1OP2, FICD, FIG4, FIP1L1, FKBP1B, FNIP1, FOLR1, FOXJ2, FOXO4, FRAT2, FRYL, FUCA1, FUZ, FYRD1, FZD2, FZD6, GAB1, GARRE1, GASK1B, GATAD1, GCC2, GID4, GIT1, GNAT2,
GNMT, GNPDA2, GNPTAB, GOLGA1, GOLGA5, GOLGB1, GOLPH3L, GPANK1, GPATCH11, GPATCH3, GPATCH8, GPBP1L1, GPKOW, GPR108, GPR21, GPR75-ASB3, GPRC5B, GSG1, GTF2A1, GTF2E1, HAL, HDAC5, HDHD3, HEBP1, HECA,
HECTD1, HERC4, HEXB, HIGD1C, HINFP, HIPK3, HLA-DMB, HNRNPD, HORMAD1, HPGD, HPS4, HSBP1L1, HSF4, HSPBAP1, HTRA2, HYCC2, IFITM2, IFITM3, IFNK, IGF1, IHO1, IMPG2, INSIG2, INTS6, INTS6L,
IP6K1, IQCK, IRS2, ISOC1, IST1, ITCH, ITM2B, JAKMIP2, KANSL1L, KAT8, KATNAL2, KBTBD4, KCNRG, KCTD2, KDM4A, KDM5A, KDM5B, KIAA0319L, KIAA0513, KIAA2013, KIF13A, KIF27, KIN, KLHDC10, KLHDC2,
KLHDC8B, KLHL12, KLHL17, KLHL28, KLHL6, KMT2E, KMT5B, KRABD5, L3MBTL3, LACTB2, LCORL, LDB1, LEMD2, LEMD3, LEPROT, LGALSL, LIPT2, LMBRD1, LOXL4, LPAR1, LRCH3, LRRC37A, LRRC37A2, LRRC37A3, LRRC37B,
LRRC8D, LRRK1, LRRK2, LY9, LYSMD1, LYZ, MAB21L3, MAGI3, MAP2K5, MAP2K7, MAP3K12, MAP3K7CL, MAP6D1, MAPK8, MARF1, MARK3, MAST3, MAT2B, MBD4, MBD6, MBNL1, MBTD1, MCC, MCEE, MCFD2,
MCOLN3, MCPH1, MDM2, ME1, MED28, MEGF11, MEMO1, METTL17, METTL25B, MGAT4A, MID1IP1, MIEF1, MIGA2, MINDY1, MIPOL1, MITD1, MKLN1, MLXIP, MOCS2, MOSPD1, MPLKIP, MPP1, MPST, MPV17L, MRNIP,
MRPL53, MRPS6, MRTFB, MSS51, MTF2, MTFR1L, MTHFR, MTM1, MTRF1, MYL6B, MYO6, MYORG, MYSM1, N4BP2L2, NAA16, NAA30, NADK2, NAIF1, NAPB, NAV1, NAV3, NDUFB9, NDUFS3, NECAP1, NEK4,
NEK8, NEU3, NEURL4, NFATC2IP, NFKBIL1, NIPSNAP2, NIPSNAP3A, NIPSNAP3B, NISCH, NKTR, NOL3, NOTCH2, NOXRED1, NPEPPS, NR2C2, NRBF2, NSRP1, NTAN1, NUDT16L1, NUDT17, NXNL2, ODF2L, OGFRL1, OR5B21, OR9A2,
ORC2, OSBPL11, OSBPL1A, OSBPL2, OSER1, PAOX, PAQR5, PARD6B, PARP16, PCMTD1, PCSK1, PDCD6IP, PDCL, PDE7A, PDXDC1, PDXDC2P, PDZD2, PDZD9, PELI1, PELI2, PEX1, PEX2, PEX5, PFN2, PGPEP1,
PHC3, PHF12, PHF21A, PHF23, PHF3, PHIP, PHKA1, PHKG1, PHTF1, PIAS1, PIGB, PIGH, PIK3AP1, PIK3C3, PIK3CA, PIK3IP1, PINK1, PKD2, PKD2L2, PLCD1, PLCD3, PLEKHA1, PLEKHA3, PLEKHF2, PLEKHH3,
PLEKHM1, PLS1, PNISR, POU2F1, PPARA, PPFIA1, PPFIBP2, PPIC, PPL, PPM1A, PPM1B, PPP1R12A, PPP1R26, PPP1R3F, PPP2R5B, PRDM10, PRKRA, PRKRIP1, PRP4K, PRUNE1, PSME3IP1, PTDSS2, PVALB, PWWP2A, PYROXD2,
QTMAN, R3HCC1L, RAB18, RAB2A, RAB2B, RAB3IP, RAB40C, RABGAP1, RALGPS2, RANBP9, RAP2A, RASEF, RASSF3, RASSF7, RB1CC1, RBM33, RBM5, RC3H2, RCBTB2, RCHY1, RDH10, RETREG3, RFTN2, RFXAP, RHOT1,
RIC1, RIMS3, RIPOR1, RMP64, RNF113A, RNF115, RNF123, RNF146, RNF216, RNF220, RNF38, RNF44, RNF5, RNF6, RPAP2, RPAP3, RPP14, RPS19BP1, RPS6KA1, RPS6KB1, RRAGB, RRAS2, RSBN1, RSRC1, RSRP1,
RTN4R, RUFY3, RUFY4, RUNDC1, RUNDC3B, RUNX2, RWDD2A, RXRB, SAFB, SAFB2, SAMD8, SCAF11, SCAMP1, SCGB1A1, SEPHS2, SERAC1, SERINC3, SERPINE3, SETD4, SGF29, SGK3, SH2D3C, SH3BP5L, SH3GLB1, SHLD3,
SIRT1, SLC12A8, SLC25A35, SLC26A6, SLC29A1, SLC2A8, SLC35E2A, SLC35E2B, SLC38A9, SLC4A11, SLC4A1AP, SLC67A2, SLC6A12, SLC6A16, SMAD2, SMAD4, SMARCD1, SMG5, SMG7, SNN, SNRK, SNX1, SNX18, SNX21, SNX27,
SNX30, SOCS5, SOCS7, SOX13, SP3, SPAST, SPATA7, SPIRE1, SPOPL, SPRTN, SPSB2, STIM2, STK33, STK38, STRADB, STRIP2, STX19, STX3, STX7, STXBP1, STXBP3, STXBP5, SUFU, SUGP1, SULT1B1,
SWSAP1, SYCP3, SYDE2, SYF2, SYNRG, TAB1, TADA2B, TAF8, TANC2, TAOK1, TARS3, TAS2R39, TBC1D15, TBC1D20, TBC1D24, TBC1D30, TEC, TECPR1, TECPR2, TESK2, TET3, THAP7, THNSL2, THRB, TIA1,
TIAM2, TIGD5, TIMM29, TLK1, TMED8, TMEM116, TMEM144, TMEM185A, TMEM216, TMEM38B, TMEM59, TMEM79, TMEM80, TMEM81, TMEM86A, TMF1, TMTC3, TNFAIP2, TNFSF9, TNNT1, TNPO1, TNRC6A, TOM1L2, TOP3B, TOR1AIP2,
TPST1, TRAF6, TRAM1, TRAPPC2, TRIM13, TRIM16, TRIM16L, TRIM23, TRIM35, TRIM52, TRIM62, TRIO, TRMT5, TRUB1, TSPAN32, TST, TTC33, TTL, TTLL4, TUBD1, TUBG2, TUBGCP3, TULP4, TUT1, TVP23B,
TVP23C, TVP23C-CDRT4, TWSG1, TXK, TXNRD3, TYW1, TYW1B, UBA3, UBE2B, UBE2D1, UBE2Q1, UBN1, UBN2, UBR1, UBR2, UBTD2, UBXN7, UCP3, UPF3A, UPK1B, UQCRC1, UQCRC2, USF3, USP21, USP34,
USP35, USP47, UTY, VAMP2, VAMP4, VEGFD, VPS37A, VSIG10, VSIR, WAC, WBP1L, WDR26, WDR48, WDR7, WDR82, WDSUB1, WIPF1, WIPF2, WNT2B, WRAP73, WWP1, XKR9, XPA, XPR1, XRRA1,
YOD1, YPEL2, YY1, ZBED3, ZBTB18, ZBTB34, ZBTB40, ZBTB41, ZBTB7B, ZC3H11A, ZC3H11B, ZC3H6, ZC3H7A, ZCCHC8, ZDHHC18, ZDHHC20, ZDHHC3, ZFAND2B, ZFAND4, ZFP91, ZFYVE1, ZFYVE16, ZFYVE26, ZKSCAN7, ZMYM3,
ZMYM5, ZNF112, ZNF143, ZNF184, ZNF235, ZNF318, ZNF335, ZNF346, ZNF398, ZNF436, ZNF471, ZNF592, ZNF606, ZNF622, ZNF638, ZNF655, ZNF664, ZNF689, ZNF740, ZNF764, ZNF791, ZNF852, ZRANB1, ZSCAN12, ZSCAN29,
ZSWIM8
